# signaling receptor regulator activity

Organism: Macaca mulatta
Source: Gene Ontology annotations
Aspect: molecular function
Further genes annotated only to more specific terms: 547
Evidence codes: IBA biological aspect of ancestor; IEA electronic annotation

Binds to and modulates the activity of a receptor.

Genes annotated directly (8):
- CBLN1 (cerebellin 1 precursor): contributes to, IEA
- CBLN2 (cerebellin 2 precursor): contributes to, IEA
- CLEC12A (C-type lectin domain family 12 member A): enables, IEA
- CLEC12B (C-type lectin domain family 12 member B): enables, IEA
- GRID1 (glutamate ionotropic receptor delta type subunit 1): contributes to, IEA
- MRAP (melanocortin 2 receptor accessory protein): enables, IBA
- PRRT1 (proline rich transmembrane protein 1): enables, IEA; IBA
- RAMP3 (receptor activity modifying protein 3): enables, IEA

Identifier: GO:0030545
Parent terms: is a molecular function regulator activity
Child terms with annotated genes: signaling receptor activator activity (524); signaling receptor inhibitor activity (26); neurotransmitter receptor regulator activity (15)
